Organism: Rattus norvegicus
Source: Gene Ontology annotations
Aspect: biological process
Evidence codes: IBA biological aspect of ancestor; IDA direct assay; IEA electronic annotation; IMP mutant phenotype; ISO sequence orthology; ISS sequence or structural similarity

Genes annotated directly (19):
- Abl1 (ABL proto-oncogene 1, non-receptor tyrosine kinase): involved in, IMP PMID:15456825
- Alk (ALK receptor tyrosine kinase): involved in, IEA; ISO
- Bmp7 (bone morphogenetic protein 7): involved in, IEA; ISO
- Clip1 (CAP-GLY domain containing linker protein 1): involved in, IMP PMID:21430156
- Crp (C-reactive protein): involved in, IMP PMID:22090504
- Crtc1 (CREB regulated transcription coactivator 1): involved in, IMP PMID:21895802
- Cyfip1 (cytoplasmic FMR1 interacting protein 1): involved in, IMP PMID:16260607
- Dab2ip (DAB2 interacting protein): involved in, ISS; ISO
- Elavl4 (ELAV like RNA binding protein 4): involved in, IMP PMID:22736542
- Ezh2 (enhancer of zeste 2 polycomb repressive complex 2 subunit): involved in, IMP PMID:23932971
- Iqgap1 (IQ motif containing GTPase activating protein 1): involved in, IMP PMID:21430156
- Khdc3 (KH domain containing 3, subcortical maternal complex member): involved in, ISS; ISO
- Opa1 (OPA1, mitochondrial dynamin like GTPase): involved in, IMP PMID:23543485
- Pacsin1 (protein kinase C and casein kinase substrate in neurons 1): involved in, IDA PMID:21725280; IBA
- Ptn (pleiotrophin): involved in, ISS; ISO
- Ptprz1 (protein tyrosine phosphatase, receptor type Z1): involved in, IDA PMID:8625816
- Sez6 (seizure related 6 homolog): acts upstream of or within, ISO
- Tmem106b (transmembrane protein 106B): acts upstream of or within, ISO
- Zdhhc15 (zDHHC palmitoyltransferase 15): involved in, IMP PMID:31189538

Genes annotated directly: involved in, ISO (4):
- Bmp5 (bone morphogenetic protein 5)
- Cobl (cordon-bleu WH2 repeat protein)
- Lrp8 (LDL receptor related protein 8)
- Vldlr (very low density lipoprotein receptor)

GO term: positive regulation of dendrite development
Any process that activates or increases the frequency, rate or extent of dendrite development.
Identifier: GO:1900006
Parent terms: is a positive regulation of neuron projection development; is a regulation of dendrite development; is a positive regulation of developmental process
Regulates: positively regulates dendrite development
